# establishment of cell polarity

Organism: Homo sapiens
Source: Gene Ontology annotations
Aspect: biological process
Evidence codes: IBA biological aspect of ancestor; IDA direct assay; IEA electronic annotation; IMP mutant phenotype; ISS sequence or structural similarity; NAS non-traceable author statement; TAS traceable author statement

The specification and formation of anisotropic intracellular organization or cell growth patterns.

Genes annotated directly (18):
- ALPK2 (alpha kinase 2): involved in, IMP PMID:28668886
- ARHGEF11 (Rho guanine nucleotide exchange factor 11): involved in, NAS PMID:10026210
- BRSK1 (BR serine/threonine kinase 1): involved in, ISS; ISS (occurs in CNS neuron (sensu Vertebrata); occurs in cerebral cortex; occurs in CNS neuron (sensu Vertebrata); occurs in hippocampal formation); IBA; IEA
- BRSK2 (BR serine/threonine kinase 2): involved in, ISS; ISS (occurs in CNS neuron (sensu Vertebrata); occurs in cerebral cortex; occurs in CNS neuron (sensu Vertebrata); occurs in hippocampal formation); IBA
- CRB2 (crumbs cell polarity complex component 2): involved in, ISS; IEA
- EPHB1 (EPH receptor B1): involved in, ISS; IEA
- FAM89B (family with sequence similarity 89 member B): involved in, ISS; IBA; IEA
- GSK3B (glycogen synthase kinase 3 beta): involved in, TAS (occurs in neuron) PMID:18268107; ISS (occurs in hippocampal neuron)
- MARK2 (microtubule affinity regulating kinase 2): involved in, IDA PMID:12429843; TAS PMID:16775013
- MPP7 (MAGUK p55 scaffold protein 7): involved in, TAS PMID:17332497
- PRICKLE1 (prickle planar cell polarity protein 1): involved in, IBA; IEA
- PRKCZ (protein kinase C zeta): involved in, ISS; IBA
- PTK2 (protein tyrosine kinase 2): involved in, TAS PMID:19525103
- RAB11FIP2 (RAB11 family interacting protein 2): involved in, IMP PMID:16775013
- SDCCAG8 (SHH signaling and ciliogenesis regulator SDCCAG8): involved in, ISS; IBA; IEA
- SLC9A6 (solute carrier family 9 member A6): involved in, IMP PMID:20130086
- STK11 (serine/threonine kinase 11): involved in, IMP PMID:24643070; IEA; ISS; IBA
- WWC1 (WW and C2 domain containing 1): involved in, TAS PMID:24682284

Genes annotated directly: involved in, IBA (8):
CDC42, PARD3, PARD3B, PRKCI, RHOJ, RHOQ, RHOU, RHOV

Genes annotated directly: involved in, IEA (6):
ARL14, CLASP1, FEZ1, PAK1, PHLDB2, SCRIB

Further genes annotated to more specific terms (72):
GNAI1 AMOTL2 CDK5RAP2 NDE1 CENPA MAP4 KAT5 RHOA CCL21 FBF1 NDEL1 SH3BP1 SKA1 ANKFN1 SKA3 CAMSAP3 CYTH1 UBXN2B AMOTL1 FRMD4B INSC LLGL1 PKHD1 SIPA1L3 FERMT1
GPSM1 OPHN1 DCTN1 AMOT DYNLT1 CCL19 MISP MSN BCCIP NDC80 ENKD1 HTT NSFL1C DOCK7 FGF13 MYO18A CRTAM SYNE4 RAB10 GPSM2 KIF25 SKA2 MYO9A HDAC3 SAPCD2
TRAF3IP2 FRMD4A PATJ SNX27 LLGL2 GJA1 GOLPH3 FSCN1 INPPL1 MAPRE1 NUMA1 ARHGEF2 CCR7 ZW10 FOXJ1 CCDC66 ITGB1 PAFAH1B1 CYTH3 SPDL1 MOS NHERF1

Identifier: GO:0030010
Synonyms: cell polarization
Parent terms: is a establishment or maintenance of cell polarity
Child terms with annotated genes: establishment of lymphocyte polarity (7); establishment of cell polarity involved in ameboidal cell migration (3); establishment of neuroblast polarity (3); establishment of spindle orientation (41); establishment of monopolar cell polarity (13); establishment of bipolar cell polarity (1); establishment of epithelial cell polarity (19)
